microRNA set: GDP-mannose 4,6-dehydratase activity (GO:0008446)
Species: Homo sapiens
Database: miEAA, GO Annotations indirect mature

microRNAs (28):
- hsa-miR-654-3p
- hsa-miR-6816-5p
- hsa-miR-3196
- hsa-miR-1307-3p
- hsa-miR-6787-5p
- hsa-miR-744-5p
- hsa-miR-3150b-5p
- hsa-miR-3180-3p
- hsa-miR-3128
- hsa-miR-4799-3p
- hsa-miR-6812-3p
- hsa-miR-3622a-5p
- hsa-miR-5582-5p
- hsa-miR-218-5p
- hsa-miR-6868-5p
- hsa-miR-663a
- hsa-miR-4803
- hsa-miR-1231
- hsa-miR-3622b-5p
- hsa-miR-1908-5p
- hsa-miR-302c-5p
- hsa-miR-496
- hsa-miR-3143
- hsa-miR-4720-5p
- hsa-miR-3180
- hsa-miR-4423-3p
- hsa-miR-3150a-5p
- hsa-miR-5588-5p
